Organism: Rattus norvegicus
Source: miEAA, Published expressed tissue mature

microRNAs (272):
rno-miR-101a-3p, rno-miR-500-3p, rno-miR-1-3p, rno-miR-199a-3p, rno-miR-146b-5p, rno-let-7e, rno-miR-1188-3p, rno-miR-423-5p, rno-miR-327, rno-miR-3588, rno-miR-340-3p, rno-let-7c-5p, rno-miR-425-5p, rno-miR-99b-5p, rno-miR-7b, rno-miR-450a-5p, rno-miR-31a-5p, rno-miR-298-5p, rno-miR-3593-3p, rno-miR-667-3p, rno-miR-181c-5p, rno-miR-379-5p, rno-miR-3549, rno-miR-140-5p, rno-miR-381-3p,
rno-miR-543-3p, rno-miR-96-5p, rno-miR-664-3p, rno-miR-23a-3p, rno-miR-337-3p, rno-miR-107-3p, rno-miR-186-5p, rno-miR-196c-5p, rno-miR-499-5p, rno-miR-494-3p, rno-miR-133a-5p, rno-miR-30c-5p, rno-miR-92a-3p, rno-miR-218a-5p, rno-miR-365-3p, rno-miR-210-3p, rno-miR-299a-5p, rno-miR-126a-3p, rno-miR-125a-5p, rno-miR-135a-5p, rno-miR-125a-3p, rno-miR-30a-5p, rno-miR-133a-3p, rno-miR-193a-3p, rno-miR-203a-3p,
rno-miR-872-5p, rno-miR-429, rno-miR-352, rno-miR-151-5p, rno-miR-1224, rno-miR-22-5p, rno-miR-34a-5p, rno-miR-93-5p, rno-miR-127-3p, rno-miR-3558-3p, rno-miR-222-3p, rno-miR-340-5p, rno-miR-347, rno-let-7c-1-3p, rno-miR-30b-5p, rno-miR-204-5p, rno-miR-296-5p, rno-miR-331-3p, rno-miR-542-5p, rno-miR-212-3p, rno-miR-3584-5p, rno-miR-466b-5p, rno-miR-30c-2-3p, rno-miR-142-5p, rno-miR-181a-5p,
rno-miR-145-3p, rno-miR-143-5p, rno-miR-3547, rno-miR-181b-5p, rno-let-7d-3p, rno-miR-122-5p, rno-miR-505-5p, rno-miR-431, rno-miR-29c-5p, rno-miR-702-3p, rno-miR-362-3p, rno-miR-18a-5p, rno-miR-16-5p, rno-miR-490-3p, rno-miR-126a-5p, rno-miR-33-5p, rno-miR-322-5p, rno-miR-341, rno-miR-128-3p, rno-miR-301a-3p, rno-miR-22-3p, rno-miR-146a-5p, rno-miR-495, rno-miR-376a-3p, rno-miR-25-3p,
rno-miR-411-3p, rno-miR-7a-1-3p, rno-miR-3085, rno-miR-361-5p, rno-miR-384-5p, rno-miR-421-3p, rno-miR-129-1-3p, rno-miR-382-5p, rno-miR-3562, rno-miR-23b-3p, rno-miR-136-3p, rno-miR-150-3p, rno-miR-19a-3p, rno-miR-34b-5p, rno-miR-378a-5p, rno-miR-136-5p, rno-miR-497-5p, rno-let-7i, rno-miR-3564, rno-miR-335, rno-miR-205, rno-miR-214-3p, rno-miR-10b-5p, rno-miR-30d-5p, rno-miR-326-3p,
rno-miR-200c-3p, rno-miR-135b-5p, rno-miR-26a-5p, rno-miR-34c-5p, rno-miR-196a-5p, rno-miR-324-5p, rno-miR-539-5p, rno-miR-26b-5p, rno-miR-598-3p, rno-miR-652-3p, rno-miR-202-3p, rno-miR-322-3p, rno-miR-141-3p, rno-miR-193a-5p, rno-miR-20b-5p, rno-miR-221-3p, rno-miR-223-3p, rno-miR-652-5p, rno-miR-324-3p, rno-miR-99a-3p, rno-miR-181a-1-3p, rno-miR-3573-3p, rno-miR-17-5p, rno-miR-369-5p, rno-miR-98-5p,
rno-miR-30e-3p, rno-miR-328a-3p, rno-miR-142-3p, rno-miR-103-3p, rno-miR-138-5p, rno-miR-487b-3p, rno-miR-15b-5p, rno-miR-154-5p, rno-miR-511-3p, rno-miR-532-5p, rno-miR-152-3p, rno-miR-451-5p, rno-miR-19b-3p, rno-miR-3559-5p, rno-miR-133b-3p, rno-let-7f-5p, rno-miR-30b-3p, rno-miR-27a-3p, rno-miR-1949, rno-miR-345-5p, rno-miR-28-5p, rno-miR-92b-3p, rno-miR-582-5p, rno-miR-30a-3p, rno-miR-190a-5p,
rno-miR-505-3p, rno-miR-542-3p, rno-miR-24-3p, rno-miR-466b-3p, rno-miR-188-5p, rno-miR-99a-5p, rno-miR-196b-5p, rno-miR-410-3p, rno-miR-672-5p, rno-miR-219a-5p, rno-miR-148b-3p, rno-miR-320-3p, rno-miR-9a-5p, rno-miR-182, rno-miR-139-5p, rno-miR-374-5p, rno-miR-338-3p, rno-miR-369-3p, rno-miR-582-3p, rno-miR-106b-5p, rno-miR-434-3p, rno-miR-29a-5p, rno-miR-10a-3p, rno-miR-137-3p, rno-miR-195-5p,
rno-miR-181d-5p, rno-miR-434-5p, rno-miR-30e-5p, rno-miR-300-3p, rno-miR-2985, rno-miR-532-3p, rno-miR-329-3p, rno-miR-29a-3p, rno-miR-1-5p, rno-miR-215, rno-miR-376b-5p, rno-miR-100-5p, rno-let-7b-3p, rno-let-7a-5p, rno-miR-483-5p, rno-let-7b, rno-miR-211-3p, rno-miR-194-5p, rno-miR-224-5p, rno-miR-490-5p, rno-miR-541-5p, rno-miR-455-5p, rno-miR-331-5p, rno-miR-3544, rno-miR-200b-3p,
rno-miR-7a-5p, rno-miR-185-5p, rno-miR-376c-3p, rno-let-7a-1-3p, rno-miR-145-5p, rno-miR-21-5p, rno-miR-132-3p, rno-miR-483-3p, rno-miR-378a-3p, rno-miR-1249, rno-miR-130a-3p, rno-miR-191a-3p, rno-miR-129-2-3p, rno-miR-466b-2-3p, rno-miR-362-5p, rno-miR-342-3p, rno-miR-200a-3p, rno-miR-101b-3p, rno-miR-143-3p, rno-miR-328a-5p, rno-miR-150-5p, rno-miR-31a-3p, rno-miR-24-2-5p, rno-miR-484, rno-miR-27b-3p,
rno-miR-125b-5p, rno-miR-455-3p, rno-miR-29b-3p, rno-miR-20a-5p, rno-miR-10a-5p, rno-miR-211-5p, rno-miR-409a-3p, rno-let-7d, rno-miR-9a-3p, rno-miR-433-5p, rno-miR-30c-1-3p, rno-miR-29c-3p, rno-miR-674-3p, rno-miR-192-5p, rno-miR-290, rno-miR-15b-3p, rno-miR-433-3p, rno-miR-199a-5p, rno-miR-139-3p, rno-miR-140-3p, rno-miR-411-5p, rno-miR-183-5p

microRNA set: Stomachanterior
